Organism: Homo sapiens
Source: miEAA, miRTarBase mature

microRNAs (1):
- hsa-miR-615-3p

microRNA set: ZNF235
